MP_DELAYED_BALANOPREPUTIAL_SEPARATION
Mus musculus, MSigDB 2026.2.Mm, Mammalian Phenotype Ontology

the separation of the prepuce from the glans penis (balanus), a result of the cornification of the balano-preputial epithelium, occurs at a later than expected age

Exact source: MP:0008940

Members (5):
Polr3h Ghr Alk Wdr11 Hsd17b3
